Gene set: Cholesterol
Species: Homo sapiens
Database: Harmonizome dataset CTD Gene-Chemical Interactions
Link: http://ctdbase.org/detail.go?type=chem&acc=D002784
Set type: chemical
Association: gene-chemical associations by manual literature curation
Measurement: association by literature curation

Genes (81):
- ABCA1 (ATP binding cassette subfamily A member 1)
- ABCB11 (ATP binding cassette subfamily B member 11)
- ABCB4 (ATP binding cassette subfamily B member 4)
- ABCG1 (ATP binding cassette subfamily G member 1)
- ABCG5 (ATP binding cassette subfamily G member 5)
- ABCG8 (ATP binding cassette subfamily G member 8)
- AGER (advanced glycosylation end-product specific receptor)
- AGT (angiotensinogen)
- AGTR2 (angiotensin II receptor type 2)
- AHR (aryl hydrocarbon receptor)
- AKT1 (AKT serine/threonine kinase 1)
- APOA1 (apolipoprotein A1)
- APOB (apolipoprotein B)
- APOE (apolipoprotein E)
- APP (amyloid beta precursor protein)
- ATP7B (ATPase copper transporting beta)
- CASP3 (caspase 3)
- CASP8 (caspase 8)
- CASP9 (caspase 9)
- CAT (catalase)
- CAV1 (caveolin 1)
- CAV3 (caveolin 3)
- CCL2 (C-C motif chemokine ligand 2)
- CES1 (carboxylesterase 1)
- CYP11A1 (cytochrome P450 family 11 subfamily A member 1)
- CYP17A1 (cytochrome P450 family 17 subfamily A member 1)
- CYP1A1 (cytochrome P450 family 1 subfamily A member 1)
- CYP27A1 (cytochrome P450 family 27 subfamily A member 1)
- CYP2C9 (cytochrome P450 family 2 subfamily C member 9)
- CYP2E1 (cytochrome P450 family 2 subfamily E member 1)
- CYP3A4 (cytochrome P450 family 3 subfamily A member 4)
- CYP46A1 (cytochrome P450 family 46 subfamily A member 1)
- CYP7A1 (cytochrome P450 family 7 subfamily A member 1)
- CYP7B1 (cytochrome P450 family 7 subfamily B member 1)
- DHCR24 (24-dehydrocholesterol reductase)
- DIO1 (iodothyronine deiodinase 1)
- FASLG (Fas ligand)
- FDFT1 (farnesyl-diphosphate farnesyltransferase 1)
- FGF7 (fibroblast growth factor 7)
- FGFR4 (fibroblast growth factor receptor 4)
- GNAI3 (G protein subunit alpha i3)
- GNAS (GNAS complex locus)
- HCAR2 (hydroxycarboxylic acid receptor 2)
- HMGCR (3-hydroxy-3-methylglutaryl-CoA reductase)
- IGF1 (insulin like growth factor 1)
- IGFBP3 (insulin like growth factor binding protein 3)
- IL6 (interleukin 6)
- IRS1 (insulin receptor substrate 1)
- KCNH2 (potassium voltage-gated channel subfamily H member 2)
- LCAT (lecithin-cholesterol acyltransferase)
- LDLR (low density lipoprotein receptor)
- LRP1 (LDL receptor related protein 1)
- MSR1 (macrophage scavenger receptor 1)
- NCF1 (neutrophil cytosolic factor 1)
- NCOA2 (nuclear receptor coactivator 2)
- NFKB1 (nuclear factor kappa B subunit 1)
- NFKBIB (NFKB inhibitor beta)
- NPC1 (NPC intracellular cholesterol transporter 1)
- NR1H2 (nuclear receptor subfamily 1 group H member 2)
- NR1H3 (nuclear receptor subfamily 1 group H member 3)
- NR1I2 (nuclear receptor subfamily 1 group I member 2)
- NR1I3 (nuclear receptor subfamily 1 group I member 3)
- PLD2 (phospholipase D2)
- PON1 (paraoxonase 1)
- PPARA (peroxisome proliferator activated receptor alpha)
- PPARG (peroxisome proliferator activated receptor gamma)
- RAC1 (Rac family small GTPase 1)
- RELA (RELA proto-oncogene, NF-kB subunit)
- RXRA (retinoid X receptor alpha)
- RXRB (retinoid X receptor beta)
- SIRT1 (sirtuin 1)
- SREBF2 (sterol regulatory element binding transcription factor 2)
- STAR (steroidogenic acute regulatory protein)
- STAT1 (signal transducer and activator of transcription 1)
- TMEM97 (transmembrane protein 97)
- TNF (tumor necrosis factor)
- TNFRSF1A (TNF receptor superfamily member 1A)
- TNFSF10 (TNF superfamily member 10)
- VCAM1 (vascular cell adhesion molecule 1)
- VDR (vitamin D receptor)
- VEGFA (vascular endothelial growth factor A)
